Gene set: HEC50B_ENDOMETRIUM
Species: Homo sapiens
Database: Harmonizome dataset CCLE Cell Line Proteomics
Description: Endometrial Carcinoma cell line (Cancer Cell Line Encyclopedia)
Link: https://depmap.org/portal/cell_line/HEC50B_ENDOMETRIUM
Set type: cell line
Association: gene-cell line associations by differential expression of genes across cell lines
Measurement: protein expression by mass spectrometry

Genes (311):
ZBTB17, VAV1, CSF1, CEL, MEGF8, EXOSC1, XYLT2, CCNC, VPS54, MAN2C1, SEMA7A, CTNND2, SYNE3, ZNF655, FSTL1, HAUS5, CYB561, VGLL4, BRMS1, RGS14, R3HDM4, CAMKK2, FST, FLI1, S100B,
OTX2, PRSS8, TPM1, EWSR1, ATP6V0D1, ERI1, PODXL, AGPAT4, CHID1, AP2A2, DNAAF5, TRMT10A, PIAS4, DENND4B, ABHD6, GDPGP1, PIK3CD, SLX4, COMMD3-BMI1, SKIL, SYT1, UQCC2, SPINT2, VCPIP1, ZCCHC17,
FAM169A, HLA-A, MSL1, PRMT9, ANKRD10, GTF2H3, TIMM13, ICAM2, KITLG, UBE2V1, PPIL1, SEMA4D, SNX13, PTPN23, SLIT2, HNRNPDL, CAPN2, PPP6R3, BRAT1, C1orf52, GMFG, RRP36, BNIP3L, CCN3, TRIP10,
AK2, EIF4E2, PEX2, UBE2O, USP10, WDR48, RALA, MRPS24, ANO6, PAN2, ATL2, SOD1, LRCH4, NES, RYR1, SLC52A2, ZBTB35, UCHL5, FAT2, C1S, OXA1L, INO80E, GABPB1, ETV3, DNAJC7,
STEAP3, H1-4, APOL2, CKAP2L, MAPT, CSTF3, ANKRD12, MEX3C, CTSC, ARMCX1, PSMB9, PHKA2, ZNF503, ATXN7L3, LARS2, SENP6, EIF3H, CD38, SERPINB5, PPP2R1A, NSD2, TAF12, ZBTB33, FHIP1B, HSPA8,
ARB2A, ZNF8, BCL7A, JPH2, ITSN1, NSUN7, ARPC4, SDCBP, MTHFSD, SELENOF, ZNF385A, HIBADH, FABP6, STON1, ALG12, CASP4, TPBG, PIK3CB, ARPC5, SLC9A6, RDH13, TMEM131, DYNLRB1, MAP2, SMC4,
EPB41L1, ZDHHC6, ZNF408, HLA-DRB1, SLC25A16, NR2F2, NOVA1, EXD2, PIP4K2C, PKLR, BECN1, ACP6, PPM1F, GSR, CDA, BUD23, MLF2, MAPK1, LRIG1, ZDHHC13, NKX2-1, CHAMP1, CYP4F11, TMEM106B, SNRPF,
ZBTB20, RGN, CD274, PITPNM1, RAB27B, VIL1, DNAJC1, RTF1, EPCAM, F2R, MMS22L, PROSER1, IGFN1, HNRNPF, SNX33, C3orf38, PRDX3, CARHSP1, MGME1, AP2B1, HNRNPL, CYCS, PIP4P2, NIPSNAP2, UBE2A,
RNF2, RPTOR, EXT2, RFK, ADSS2, EPS8L3, MEN1, IQSEC2, TMEM87A, LRRC59, ARHGAP23, UBA7, EFCAB7, MTMR3, SNRNP40, ORC3, CCNA2, STARD7, POFUT1, RANGAP1, MAP7D3, PLA2G12A, CHMP4A, CD9, DPH6,
DUS2, IGSF8, DDIT3, SLC35B2, LMTK2, RPUSD2, TNFRSF10D, ARHGAP30, OTULINL, TMCO1, YEATS4, DDX19B, CEBPG, RFX1, OGDH, RILPL2, IP6K1, AGO1, NUP37, AP2S1, CARD16, ABLIM3, ACADM, AKAP9, SH3BP5,
USP15, DDX39A, USE1, PLGRKT, ZNF638, HPCAL4, RPS9, RAB3C, KDM4A, PTBP1, RNF170, WDFY2, PTGR3, TMEM237, KIF13B, HLA-C, VEZF1, DERL2, BRAP, COX6A1, DLST, LACTB2, PRPF31, ATP6AP2, PPT1,
GRK6, PLD3, CADPS, ARID4A, EIF4ENIF1, NDUFV3, NIPAL1, ANKRD17, MTRF1L, POP1, TMED5, RAB1B, NCBP2, NUP88, EIF4A3, CARD19, MRI1, ACTR3, GLA, CLSPN, CLASP2, GTF2A2, LIMA1, ORAI1, SACK1H,
DDRGK1, SLC39A11, SLC30A6, ACSS2, S100A11, DCDC1, CACNA2D1, BPHL, ZNF703, HECTD4, OPA1
